Gene set: Sarcoidosis ORPHA:797
Species: Homo sapiens
Database: Enrichr library Orphanet Augmented 2021
Set type: genes associated with a disease
Resource: http://www.orphadata.org/

Genes (102):
- ABI3 (ABI family member 3)
- ADA2 (adenosine deaminase 2)
- ADAM28 (ADAM metallopeptidase domain 28)
- AIF1 (allograft inflammatory factor 1)
- ALOX5 (arachidonate 5-lipoxygenase)
- ALOX5AP (arachidonate 5-lipoxygenase activating protein)
- AOAH (acyloxyacyl hydrolase)
- ARHGAP25 (Rho GTPase activating protein 25)
- ARHGAP30 (Rho GTPase activating protein 30)
- ARHGAP9 (Rho GTPase activating protein 9)
- BIN2 (bridging integrator 2)
- BLNK (B cell linker)
- BTK (Bruton tyrosine kinase)
- BTNL2 (butyrophilin like 2)
- C1QA (complement C1q A chain)
- CCL4 (C-C motif chemokine ligand 4)
- CCR5 (C-C motif chemokine receptor 5)
- CD180 (CD180 molecule)
- CD1C (CD1c molecule)
- CD300A (CD300a molecule)
- CD48 (CD48 molecule)
- CD52 (CD52 molecule)
- CD53 (CD53 molecule)
- CD74 (CD74 molecule)
- CD79B (CD79b molecule)
- CD86 (CD86 molecule)
- CIITA (class II major histocompatibility complex transactivator)
- CLECL1 (C-type lectin like 1)
- CSF2RB (colony stimulating factor 2 receptor subunit beta)
- CTSS (cathepsin S)
- CYBB (cytochrome b-245 beta chain)
- CYTH4 (cytohesin 4)
- CYTIP (cytohesin 1 interacting protein)
- F13A1 (coagulation factor XIII A chain)
- FCGR2B (Fc gamma receptor IIb)
- FCGR2C (Fc gamma receptor IIc (gene/pseudogene))
- FCGR3A (Fc gamma receptor IIIa)
- FGD2 (FYVE, RhoGEF and PH domain containing 2)
- FGR (FGR proto-oncogene, Src family tyrosine kinase)
- FOLR2 (folate receptor beta)
- GIMAP4 (GTPase, IMAP family member 4)
- GIMAP5 (GTPase, IMAP family member 5)
- GIMAP8 (GTPase, IMAP family member 8)
- HCK (HCK proto-oncogene, Src family tyrosine kinase)
- HCLS1 (hematopoietic cell-specific Lyn substrate 1)
- HLA-DRB1 (major histocompatibility complex, class II, DR beta 1)
- HVCN1 (hydrogen voltage gated channel 1)
- IGHA1 (immunoglobulin heavy constant alpha 1)
- IGHD (immunoglobulin heavy constant delta)
- IGHG1 (immunoglobulin heavy constant gamma 1 (G1m marker))
- IGHG2 (immunoglobulin heavy constant gamma 2 (G2m marker))
- IGHG3 (immunoglobulin heavy constant gamma 3 (G3m marker))
- IGHM (immunoglobulin heavy constant mu)
- IGKC (immunoglobulin kappa constant)
- IGLC1 (immunoglobulin lambda constant 1)
- IGLC2 (immunoglobulin lambda constant 2)
- IGLC3 (immunoglobulin lambda constant 3 (Kern-Oz+ marker))
- IGLL5 (immunoglobulin lambda like polypeptide 5)
- IKZF1 (IKAROS family zinc finger 1)
- IL10RA (interleukin 10 receptor subunit alpha)
- IRAG2 (inositol 1,4,5-triphosphate receptor associated 2)
- IRF4 (interferon regulatory factor 4)
- IRF8 (interferon regulatory factor 8)
- ITGAL (integrin subunit alpha L)
- ITGAM (integrin subunit alpha M)
- ITGB2 (integrin subunit beta 2)
- JAML (junction adhesion molecule like)
- LAPTM5 (lysosomal protein transmembrane 5)
- LCP2 (lymphocyte cytosolic protein 2)
- LILRA4 (leukocyte immunoglobulin like receptor A4)
- LILRB1 (leukocyte immunoglobulin like receptor B1)
- LILRB2 (leukocyte immunoglobulin like receptor B2)
- LY86 (lymphocyte antigen 86)
- MNDA (myeloid cell nuclear differentiation antigen)
- MPEG1 (macrophage expressed 1)
- MS4A1 (membrane spanning 4-domains A1)
- MS4A14 (membrane spanning 4-domains A14)
- MS4A7 (membrane spanning 4-domains A7)
- NAPSB (napsin B aspartic peptidase (pseudogene))
- NCF1 (neutrophil cytosolic factor 1)
- NCF1B (neutrophil cytosolic factor 1B (pseudogene))
- NCF1C (neutrophil cytosolic factor 1C (pseudogene))
- NCF4 (neutrophil cytosolic factor 4)
- NCKAP1L (NCK associated protein 1 like)
- PARVG (parvin gamma)
- PIK3R5 (phosphoinositide-3-kinase regulatory subunit 5)
- PIK3R6 (phosphoinositide-3-kinase regulatory subunit 6)
- PLEK (pleckstrin)
- PTPRC (protein tyrosine phosphatase receptor type C)
- RASAL3 (RAS protein activator like 3)
- RGS1 (regulator of G protein signaling 1)
- RNASE6 (ribonuclease A family member 6)
- SASH3 (SAM and SH3 domain containing 3)
- SLA (Src like adaptor)
- SLAMF1 (signaling lymphocytic activation molecule family member 1)
- SNX20 (sorting nexin 20)
- SPI1 (Spi-1 proto-oncogene)
- TAGAP (T cell activation RhoGTPase activating protein)
- TLR7 (toll like receptor 7)
- TMEM273 (transmembrane protein 273)
- TYROBP (transmembrane immune signaling adaptor TYROBP)
- WDFY4 (WDFY family member 4)
